IDH3A (Homo sapiens): relations recorded in MSigDB transcription factor motif sets

IDH3A has its expression controlled by ESR1; ESRRA; SF1; SP1.